clathrin adaptor complex
Homo sapiens, Harmonizome dataset COMPARTMENTS Curated Protein Localization Evidence Scores

A membrane coat adaptor complex that links clathrin to a membrane. (Gene Ontology, GO_0030131)

Set type: cellular component
Association: protein-cellular component associations by integrating evidence from manual literature curation
Measurement: association by literature curation

Genes (29):
- AP1G2 (adaptor related protein complex 1 subunit gamma 2)
- AP2S1 (adaptor related protein complex 2 subunit sigma 1)
- AFTPH (aftiphilin)
- AP1S1 (adaptor related protein complex 1 subunit sigma 1)
- AP2A1 (adaptor related protein complex 2 subunit alpha 1)
- SGIP1 (SH3GL interacting endocytic adaptor 1)
- SYNRG (synergin gamma)
- LRRN3 (leucine rich repeat neuronal 3)
- GGA3 (golgi associated, gamma adaptin ear containing, ARF binding protein 3)
- AP1M2 (adaptor related protein complex 1 subunit mu 2)
- AP1M1 (adaptor related protein complex 1 subunit mu 1)
- AP1B1 (adaptor related protein complex 1 subunit beta 1)
- AP2M1 (adaptor related protein complex 2 subunit mu 1)
- STON1 (stonin 1)
- STON1-GTF2A1L (STON1-GTF2A1L readthrough)
- AP5M1 (adaptor related protein complex 5 subunit mu 1)
- AP1G1 (adaptor related protein complex 1 subunit gamma 1)
- GGA2 (golgi associated, gamma adaptin ear containing, ARF binding protein 2)
- EPS15 (epidermal growth factor receptor pathway substrate 15)
- AP3M1 (adaptor related protein complex 3 subunit mu 1)
- AP3M2 (adaptor related protein complex 3 subunit mu 2)
- AP4B1 (adaptor related protein complex 4 subunit beta 1)
- STON2 (stonin 2)
- AP2B1 (adaptor related protein complex 2 subunit beta 1)
- AP2A2 (adaptor related protein complex 2 subunit alpha 2)
- GTF2A1L (general transcription factor IIA subunit 1 like)
- AP4M1 (adaptor related protein complex 4 subunit mu 1)
- ARCN1 (archain 1 coat protein complex I subunit delta)
- GGA1 (golgi associated, gamma adaptin ear containing, ARF binding protein 1)
